Gene list: Abnormality Of Tibia Morphology
Species: Homo sapiens
Database: Harmonizome dataset DisGeNET Gene-Disease Associations
Link: https://www.disgenet.org/browser/0/1/0/C4025663
Set type: disease
Association: gene-disease associations curated from genetic association studies
Measurement: genetic association by data aggregation from genome-wide association and other genetic association studies

Genes (13):
GDF5, CHD7, FLNB, TMEM94, BMPR1B, EXT1, TBXAS1, ACTB, SEMA3E, WNT7A, HPGD, EXT2, TGFB1
